# Regulation Of PTEN Localization R-HSA-8948747

Organism: Homo sapiens
Source: Enrichr library Reactome 2022
Set type: genes taking part in a curated pathway
Resource: https://reactome.org/download-data

Genes (9):
- UBA52 (ubiquitin A-52 residue ribosomal protein fusion product 1)
- RPS27A (ribosomal protein S27a)
- USP7 (ubiquitin specific peptidase 7)
- UBC (ubiquitin C)
- PTEN (phosphatase and tensin homolog)
- UBB (ubiquitin B)
- XIAP (X-linked inhibitor of apoptosis)
- PML (PML nuclear body scaffold)
- NEDD4 (NEDD4 E3 ubiquitin protein ligase)
